Organism: Homo sapiens
Source: Harmonizome dataset CCLE Cell Line Gene Mutation Profiles
Set type: cell line
Association: gene-cell line associations by mutation of gene in cell line
Measurement: gene mutation by hybrid capture sequencing

Genes (105):
- NSD2 (nuclear receptor binding SET domain protein 2)
- CACNB2 (calcium voltage-gated channel auxiliary subunit beta 2)
- ACACA (acetyl-CoA carboxylase alpha)
- HGF (hepatocyte growth factor)
- PRKDC (protein kinase, DNA-activated, catalytic subunit)
- PAX3 (paired box 3)
- RICTOR (RPTOR independent companion of MTOR complex 2)
- CSNK1G1 (casein kinase 1 gamma 1)
- KLK7 (kallikrein related peptidase 7)
- DNMT1 (DNA methyltransferase 1)
- TAOK1 (TAO kinase 1)
- HNF1A (HNF1 homeobox A)
- PDE4DIP (phosphodiesterase 4D interacting protein)
- FFAR2 (free fatty acid receptor 2)
- CHD1 (chromodomain helicase DNA binding protein 1)
- PEX5L (peroxisomal biogenesis factor 5 like)
- LRP1B (LDL receptor related protein 1B)
- FGFR3 (fibroblast growth factor receptor 3)
- TPO (thyroid peroxidase)
- ADAM17 (ADAM metallopeptidase domain 17)
- ADGRG4 (adhesion G protein-coupled receptor G4)
- LETM2 (leucine zipper and EF-hand containing transmembrane protein 2)
- HSP90B1 (heat shock protein 90 beta family member 1)
- PRKCD (protein kinase C delta)
- ZMYM2 (zinc finger MYM-type containing 2)
- GRIA3 (glutamate ionotropic receptor AMPA type subunit 3)
- COQ8A (coenzyme Q8A)
- DYRK1A (dual specificity tyrosine phosphorylation regulated kinase 1A)
- TP53 (tumor protein p53)
- MTUS2 (microtubule associated scaffold protein 2)
- LRRK2 (leucine rich repeat kinase 2)
- MAP4K4 (mitogen-activated protein kinase kinase kinase kinase 4)
- NUP98 (nucleoporin 98 and 96 precursor)
- CHD8 (chromodomain helicase DNA binding protein 8)
- SETDB1 (SET domain bifurcated histone lysine methyltransferase 1)
- STAG3 (STAG3 cohesin complex component)
- EP300 (EP300 lysine acetyltransferase)
- EPHA6 (EPH receptor A6)
- NACA (nascent polypeptide associated complex subunit alpha)
- RB1 (RB transcriptional corepressor 1)
- STK17A (serine/threonine kinase 17a)
- GUCY2C (guanylate cyclase 2C)
- GLI1 (GLI family zinc finger 1)
- ALPK2 (alpha kinase 2)
- LRP2 (LDL receptor related protein 2)
- COL3A1 (collagen type III alpha 1 chain)
- ETV1 (ETS variant transcription factor 1)
- PRKD1 (protein kinase D1)
- TTN (titin)
- TEC (tec protein tyrosine kinase)
- MYLK (myosin light chain kinase)
- KCNH2 (potassium voltage-gated channel subfamily H member 2)
- ANAPC5 (anaphase promoting complex subunit 5)
- PPARG (peroxisome proliferator activated receptor gamma)
- EWSR1 (EWS RNA binding protein 1)
- TACC3 (transforming acidic coiled-coil containing protein 3)
- CHEK2 (checkpoint kinase 2)
- AFDN (afadin, adherens junction formation factor)
- STAT5A (signal transducer and activator of transcription 5A)
- MAML3 (mastermind like transcriptional coactivator 3)
- CXCL12 (C-X-C motif chemokine ligand 12)
- RAPGEF2 (Rap guanine nucleotide exchange factor 2)
- PDGFRA (platelet derived growth factor receptor alpha)
- RASGRF1 (Ras protein specific guanine nucleotide releasing factor 1)
- NCAM1 (neural cell adhesion molecule 1)
- CEP43 (centrosomal protein 43)
- MAP4K3 (mitogen-activated protein kinase kinase kinase kinase 3)
- LAMP1 (lysosome associated membrane protein 1)
- CHIC2 (cysteine rich hydrophobic domain 2)
- ADCK1 (aarF domain containing kinase 1)
- GRK1 (G protein-coupled receptor kinase 1)
- ADAM28 (ADAM metallopeptidase domain 28)
- ROR1 (ROR family WNT receptor 1)
- ALS2 (alsin Rho guanine nucleotide exchange factor ALS2)
- MCF2 (MCF.2 cell line derived transforming sequence)
- MYH1 (myosin heavy chain 1)
- PRKG1 (protein kinase cGMP-dependent 1)
- NOTCH4 (notch receptor 4)
- RECQL4 (RecQ like helicase 4)
- SUFU (SUFU negative regulator of hedgehog signaling)
- AKAP12 (A-kinase anchoring protein 12)
- FLI1 (Fli-1 proto-oncogene, ETS transcription factor)
- JAK2 (Janus kinase 2)
- ILK (integrin linked kinase)
- STAT1 (signal transducer and activator of transcription 1)
- CDK18 (cyclin dependent kinase 18)
- VEGFC (vascular endothelial growth factor C)
- WRN (WRN RecQ like helicase)
- BCL2 (BCL2 apoptosis regulator)
- KMT2C (lysine methyltransferase 2C)
- STK31 (serine/threonine kinase 31)
- CCDC6 (coiled-coil domain containing 6)
- MAP3K1 (mitogen-activated protein kinase kinase kinase 1)
- NSD3 (nuclear receptor binding SET domain protein 3)
- MAPKAPK3 (MAPK activated protein kinase 3)
- SORL1 (sortilin related receptor 1)
- PTEN (phosphatase and tensin homolog)
- CRYBG1 (crystallin beta-gamma domain containing 1)
- TTBK1 (tau tubulin kinase 1)
- NR1H2 (nuclear receptor subfamily 1 group H member 2)
- YES1 (YES proto-oncogene 1, Src family tyrosine kinase)
- PDGFB (platelet derived growth factor subunit B)
- MAK (male germ cell associated kinase)
- PAK2 (p21 (RAC1) activated kinase 2)
- CSMD3 (CUB and Sushi multiple domains 3)

Gene set: NCIH196
Small cell lung cancer cell line. (BRENDA Tissue and Enzyme Source Ontology, BTO_0003027)
